Organism: Homo sapiens
Source: Harmonizome dataset Pathway Commons Protein-Protein Interactions
Set type: interacting protein
Association: protein-protein associations from low-throughput or high-throughput protein-protein interaction data
Measurement: association by data aggregation

Genes (10):
CHD4, EPS8, HDAC1, HDAC2, MTA1, MTA2, MTA3, RBBP4, RBBP7, UBC

Set: NACC2
NACC family member 2, BEN and BTB (POZ) domain containing.  (NCBI Entrez Gene Database, 138151)
Link: http://www.ncbi.nlm.nih.gov/gene/138151
